GO term: positive regulation of sprouting angiogenesis
Species: Rattus norvegicus
Database: Gene Ontology annotations
Description: Any process that activates or increases the frequency, rate or extent of sprouting angiogenesis.
Identifier: GO:1903672
Synonyms: up regulation of sprouting angiogenesis; up-regulation of sprouting angiogenesis; upregulation of sprouting angiogenesis
Parent terms: is a positive regulation of angiogenesis; is a regulation of sprouting angiogenesis
Regulates: positively regulates sprouting angiogenesis
Aspect: biological process
Evidence codes: IDA direct assay; IEA electronic annotation; IMP mutant phenotype; ISO sequence orthology; ISS sequence or structural similarity

Genes annotated directly (7):
- Fgf2 (fibroblast growth factor 2): involved in, ISS; IEA; ISO
- Ghrl (ghrelin and obestatin prepropeptide): involved in, IDA PMID:21642627
- Ghsr (growth hormone secretagogue receptor): involved in, IMP PMID:21642627
- Hif1a (hypoxia inducible factor 1 subunit alpha): involved in, IMP PMID:30052311
- Mir210 (microRNA 210): involved in, IDA (occurs in cardiac muscle cell) PMID:28948298
- Shh (sonic hedgehog signaling molecule): involved in, IDA PMID:20052412
- Slc39a12 (solute carrier family 39 member 12): involved in, IMP PMID:26258299

Genes annotated directly: involved in, ISO (19):
Mir1, Clic3, Mir126a, Mir1a-1, Mir31, Mir30b, Tgm2, Mir92a2, Hmgb1, Mir125a, Tnn, Pdpk1, S100a1, Dsg2, Smad1, Mir92a1, Vegfa, Tjp1, Mir1224

Genes annotated directly: involved in, ISS; ISO (5):
Pkm, Fgf1, Jmjd8, Dll1, Fut1

Genes annotated directly: involved in, IEA; ISO (6):
Klf4, Il10, Itga5, Bmper, Jak1, Jcad
